GO term: cysteine-type deubiquitinase activity
Species: Bos taurus
Database: Gene Ontology annotations
Description: An thiol-dependent isopeptidase activity that cleaves ubiquitin from a target protein to which it is conjugated.
Identifier: GO:0004843
Synonyms: thiol-dependent deubiquitinase; thiol-dependent ubiquitin-specific protease activity; thiol-dependent ubiquitinyl hydrolase activity
Parent terms: is a cysteine-type peptidase activity; is a deubiquitinase activity
Aspect: molecular function
Evidence codes: IBA biological aspect of ancestor; IDA direct assay; IEA electronic annotation; ISS sequence or structural similarity

Genes annotated directly (6):
- MINDY4 (MINDY lysine 48 deubiquitinase 4): enables, IEA; ISS
- UCHL5 (ubiquitin C-terminal hydrolase L5): enables, IDA PMID:18162577; IEA; ISS; IBA
- USP1 (ubiquitin specific peptidase 1): enables, IEA; IBA; ISS
- USP14 (ubiquitin specific peptidase 14): enables, IDA PMID:18162577; IEA; IBA
- ZC3H12A (zinc finger CCCH-type containing 12A): contributes to, IEA
- ZUP1 (zinc finger containing ubiquitin peptidase 1): enables, IEA; ISS

Genes annotated directly: enables, IEA (38):
A0AAF6Z7L1 ATXN3 BRCC3 DESI2 EIF3F JOSD2 MINDY1 MINDY2 MINDY3 MINDY4B OTUB1 OTUD3 OTUD6A OTUD6B OTUD7B OTULIN TNFAIP3 USP11 USP18 USP25 USP34 USP35 USP36 USP38 USP39
USP40 USP45 USP46 USP47 USP48 USP49 USP53 USP54 USP7 USP8 USP9X USP9Y VCPIP1

Genes annotated directly: enables, IEA; IBA (24):
USP43, USP19, OTUD4, USP27X, USP24, USP32, USP28, A0A3Q1MC38, USP5, LOC790134, OTUB2, USP3, USP2, OTUD7A, OTUD1, USP31, USP50, JOSD1, USP30, USP44, LOC112446467, USP26, OTUD5, USP42

Genes annotated directly: enables, IEA; ISS; IBA (17):
BAP1 CYLD UCHL1 UCHL3 USP10 USP12 USP13 USP15 USP16 USP20 USP21 USP22 USP33 USP37 USP4 YOD1 ZRANB1
